PFOCR Pathways 2023
Organism: Homo sapiens
Source: Enrichr
Each entry lists genes read from a pathway figure of a published paper.

PMC5545609 F1: PFKFB3, FABP4, G6PD, G6PDX, FAS, F2, GLS, TKT
PMC5545725 F4: TH, MAOA, DRD2, TYR, COMT
PMC5545849 F1: SMAD3, RHOA, SMAD2, SMAD4, TGFBR1, CDC42
PMC5546324 F5a: COIL, RHEB, TBC1D7, TSC2, TSC1, MTOR
PMC5546706 F4: C5, C6, FAR1, TCN1, C2, C3
PMC5547213 F1: DAPK1, ULK1, ATF6, AMBRA1, ATG7, ATF4, ATG13
PMC7922220 F2: JUND, EGF, BAX, GNRH2, EGFR
PMC4739352 F9: MADD, APAF1, BAD, TRADD, IGF1, RIPK1, BID
PMC5548957 F2: STAT1, TBK1, STAT2, IRF3, IRF9, IRF7, TLR7, TLR3
PMC3814888 F5: PINK1, CASP9, LRRK2, HTRA2, CASP3
PMC5551552 F5: DBP, TG, PPARA, CPT2, DGAT1, PLIN2
PMC3889251 F1: ATF2, TF, BMPR2, BMP2, SMAD4, TRF, TAB1
PMC5554756 F1: USP15, MAVS, TBK1, TRAF6, IRF3, TRIM25, TRAF3, TRIM65
PMC5555103 F1: TG, PPARA, ELOVL6, FAS, SIRT1
PMC5555522 F3: TP53, PTEN, BRAF, MTOR, TSHR
PMC3134408 F1: NRP2, FOXC2, SOX18, HEY2, SOX7, HEYL, EPHB4
PMC5556685 F2: AR, BAX, PTEN, IGF1, TSC2, IGF1R, FOXO1
PMC5557591 F5: ACD, GAMT, GATM, MDH2, ARG2, NAGS, OTC
PMC5557744 F11: STAT3, IL6R, BAX, MMP9, ICAM1
PMC5557756 F7: IRF1, XBP1, PECAM1, ATF6, VCAM1, ICAM1
PMC6562376 F1: NRP1, SRC, EGF, ERBB2, EGFR
PMC5558548 F5: MIP, PC, SMS-PS, CERK, PCX, KDR, SMS, CER1
PMC2999229 F1: GAL, BEX2, MMP2, ID2, EPHA2, NODAL
PMC5559046 F3: ID1, RHEB, ID2, PTEN, TSC2, TSC1, PDK1, SHD
PMC4250228 F1: PRMT5, IL6R, KRAS, HBEGF, EGFR
PMC5562070 F1: TGFB1, SMAD3, SMAD2, XBP1, SMAD4, CCN2, ATF4
PMC5562164 F3: BECN1, GAL, ATG16L1, ULK1, ISG15, C3
PMC3772101 F1: MED14, STAT1, STAT2, IRF9, ISG15
PMC5562273 F2: ERCC1, DDB1, TF, TRF, XPA, XPC
PMC5843355 F1: GDA, ADSL, GMPR, GMPS, ADSS2, APRT
PMC5562757 F9: ATF3, STAT1, STAT2, IRF9, ISG15, ATG5
PMC5562846 F1: MDC1, RNF168, MRE11, ATM, MET, RNF8, RAD50
PMC5564072 F5: LCK, TH, FYN, GRB2, ELK1, RAF1, LAT, SOS1
PMC5564228 F2: STAT1, TBK1, STAT2, IRF3, IRF9, CGAS, TYK2, JAK1
PMC5564816 F6: TGFB1, SMAD3, RNF125, ID1, CDH2, CDH1, MET
PMC5567913 F9: TGFB1, SMAD3, SMAD2, SMAD4, NOX4, TBR1
PMC5568011 F7: PTPN1, G6PC1, INSR, SP1, IRS1
PMC7051019 F2: INS2, EBP, IGF1, SIRT1, INS, SIRT2, FOXO1
PMC2136409 F7: MAF, FGF8, GAB1, GRB2, FGF1, FGF2
PMC4629839 F1: EEF2K, IRS1, RHEB, PIR, TSC2, TSC1, RICTOR, MTOR
